Organism: Homo sapiens
Source: Rat Genome Database disease ontology annotations
Evidence codes: IAGP association of genotype and phenotype

Genes annotated directly (2):
- SCARB2 (scavenger receptor class B member 2): IAGP from ClinVar; IAGP from OMIM; IAGP from ClinVar PMID:16199547; 11 more
- KCNH8 (potassium voltage-gated channel subfamily H member 8): IAGP from ClinVar PMID:25741868

Disease: progressive myoclonus epilepsy 4
A progressive myoclonus epilepsy characterized by progressive myoclonic epilepsy often associated with renal failure that has material basis in homozygous or compound heterozygous of mutation in the SCARB2 gene on chromosome 4q21.1.
Identifier: DOID:0111444
Synonyms: action myoclonus-renal failure syndrome; AMRF; EPM4; myoclonus nephropathy syndrome; myoclonus-nephropathy syndromes; progressive myoclonic epilepsy 4
Parent terms: is a autosomal recessive disease; is a kidney failure; is a progressive myoclonus epilepsy
